Organism: Danio rerio
Source: ZFIN single-gene phenotypes, by affected structure or process
Aspect: molecular function

Genes whose perturbation gives this phenotype (1):
- dmrt2a (doublesex and mab-3 related transcription factor 2a): (disrupted) WT + MO3-dmrt2a ZDB-PUB-120822-15

Phenotype: mRNA binding
Binding to messenger RNA (mRNA), an intermediate molecule between DNA and protein. mRNA includes UTR and coding sequences, but does not contain introns.
Identifier: GO:0003729
Parent terms: is a RNA binding
